Organism: Homo sapiens
Source: GenCC gene-disease validity submissions

Genes (2):
- FASLG (Fas ligand): limited (autosomal recessive, Ambry Genetics); limited (autosomal dominant, Ambry Genetics); definitive (autosomal recessive, ClinGen) PMID:7520535 PMID:10457197; limited (autosomal dominant, Labcorp Genetics (formerly Invitae)) PMID:8787672 PMID:17605793; 1 more
- FAS (Fas cell surface death receptor): definitive (autosomal dominant, Ambry Genetics); moderate (autosomal recessive, Ambry Genetics); strong (autosomal dominant, Labcorp Genetics (formerly Invitae)) PMID:10875918 PMID:20360470

Disease: autoimmune lymphoproliferative syndrome type 1
Identifier: MONDO:0011158
